Gene list: Localized Malignant Neoplasm
Species: Homo sapiens
Database: Enrichr library DisGeNET
Set type: genes associated with a disease
Resource: https://www.disgenet.org

Genes (10):
PEBP1, KLK3, MMP13, BECN1, NRBP1, BMP6, MDM2, KLK2, CBX3, CD44
